GO term: intracellular glutamate homeostasis
Species: Arabidopsis thaliana
Database: Gene Ontology annotations
Description: A homeostatic process involved in the maintenance of a steady state level of glutamate within a cell.
Identifier: GO:0090461
Synonyms: cellular glutamate homeostasis; glutamate homeostasis
Parent terms: is a intracellular amino acid homeostasis
Aspect: biological process
Evidence codes: IMP mutant phenotype

Genes annotated directly (1):
- UMAMIT44 (nodulin MtN21 /EamA-like transporter family protein): involved in, IMP PMID:38092462
